Organism: Candida albicans SC5314
Source: Candida Genome Database phenotype annotations

Genes whose perturbation gives this phenotype (2):
- ARO7 (chorismate mutase): repressible, heterozygous diploid, classical genetics, under repressive conditions PMID:39918333
- ARO2 (bifunctional chorismate synthase/riboflavin reductase): repressible, heterozygous diploid, classical genetics, under repressive conditions PMID:39918333

Phenotype: resistance to chemicals: normal (carvacrol)
Parent terms: is a resistance to chemicals: normal
